# increased superoxide dismutase level

Organism: Mus musculus
Source: Mouse Genome Informatics, Mammalian Phenotype annotations of single-gene genotypes

increase in the amount of the oxidoreductase that catalyzes the reaction between superoxides and hydrogen to yield molecular oxygen and hydrogen peroxide

Genes whose perturbation gives this phenotype (1):
- Aifm1 (apoptosis-inducing factor, mitochondrion-associated 1): Aifm1<Hq>/Aifm1<Hq> PMID:18791645; Aifm1<Hq>/Y PMID:18791645

Identifier: MP:0012660
Parent terms: is a abnormal superoxide dismutase level; is a increased enzyme/coenzyme level
